Organism: Homo sapiens
Source: TransmiR v3, ChIP-seq

Level 1: binding at a predicted promoter (167):
hsa-mir-760, hsa-mir-1302-3, hsa-mir-7845, hsa-mir-9-3, hsa-mir-3648-2, hsa-mir-4285, hsa-mir-23b, hsa-mir-3193, hsa-mir-10525, hsa-mir-10396b, hsa-mir-6508, hsa-mir-3180-1, hsa-mir-6127, hsa-mir-3919, hsa-mir-5188, hsa-mir-5692c-2, hsa-mir-1470, hsa-mir-3180-2, hsa-mir-6080, hsa-mir-8065, hsa-mir-19b-1, hsa-mir-6859-2, hsa-mir-5191, hsa-mir-6081, hsa-mir-5698,
hsa-mir-8089, hsa-mir-4731, hsa-mir-4486, hsa-mir-1208, hsa-mir-639, hsa-mir-4751, hsa-mir-4323, hsa-mir-4514, hsa-mir-101-1, hsa-mir-2681, hsa-mir-486-1, hsa-mir-640, hsa-mir-4733, hsa-mir-6736, hsa-mir-3648-1, hsa-mir-4660, hsa-mir-4442, hsa-mir-6129, hsa-mir-12119, hsa-mir-564, hsa-mir-4669, hsa-mir-4705, hsa-mir-5584, hsa-mir-3190, hsa-mir-3198-2,
hsa-mir-3605, hsa-mir-18a, hsa-mir-4301, hsa-mir-1289-1, hsa-mir-320b-1, hsa-mir-4667, hsa-mir-1179, hsa-mir-212, hsa-mir-26b, hsa-mir-6505, hsa-mir-1288, hsa-mir-6724-4, hsa-mir-12136, hsa-mir-10523, hsa-mir-3678, hsa-mir-568, hsa-mir-10401, hsa-mir-3180-5, hsa-mir-5186, hsa-mir-5004, hsa-mir-4696, hsa-mir-4797, hsa-mir-17, hsa-mir-132, hsa-mir-6511a-2,
hsa-mir-1234, hsa-mir-4793, hsa-mir-339, hsa-mir-629, hsa-mir-1302-2, hsa-mir-4804, hsa-mir-12130, hsa-mir-6721, hsa-mir-422a, hsa-mir-12127, hsa-mir-3609, hsa-mir-92a-1, hsa-mir-4801, hsa-mir-4503, hsa-mir-3180-4, hsa-mir-6717, hsa-mir-6724-1, hsa-mir-1183, hsa-mir-3188, hsa-mir-6754, hsa-mir-146b, hsa-mir-3671, hsa-mir-124-3, hsa-mir-19a, hsa-mir-4709,
hsa-mir-27b, hsa-mir-548f-3, hsa-mir-4728, hsa-mir-7-2, hsa-mir-616, hsa-mir-1976, hsa-mir-10392, hsa-mir-3913-2, hsa-mir-4648, hsa-mir-5194, hsa-mir-5696, hsa-mir-6842, hsa-mir-3913-1, hsa-mir-135b, hsa-mir-33b, hsa-mir-1225, hsa-mir-1302-10, hsa-mir-4795, hsa-mir-5684, hsa-mir-5704, hsa-mir-6724-2, hsa-mir-1302-9, hsa-mir-6073, hsa-mir-139, hsa-mir-12133,
hsa-mir-6719, hsa-mir-4802, hsa-mir-1231, hsa-mir-5699, hsa-mir-6871, hsa-mir-6777, hsa-mir-204, hsa-mir-582, hsa-mir-6755, hsa-mir-342, hsa-mir-8078, hsa-mir-4999, hsa-mir-24-1, hsa-mir-4796, hsa-mir-4488, hsa-mir-20a, hsa-mir-6724-3, hsa-mir-7152, hsa-mir-491, hsa-mir-4522, hsa-mir-3925, hsa-mir-3661, hsa-mir-5707, hsa-mir-153-1, hsa-mir-4737,
hsa-mir-1286, hsa-mir-6880, hsa-mir-3178, hsa-mir-6788, hsa-mir-3195, hsa-mir-4757, hsa-mir-6798, hsa-mir-10396a, hsa-mir-6796, hsa-mir-4477a, hsa-mir-2682, hsa-mir-6770-2, hsa-mir-1301, hsa-mir-3160-1, hsa-mir-3180-3, hsa-mir-626, hsa-mir-12122

Level 2: binding at a promoter supported by high-throughput data (349):
hsa-mir-922, hsa-mir-630, hsa-mir-6791, hsa-mir-6804, hsa-mir-659, hsa-mir-30b, hsa-mir-628, hsa-mir-4755, hsa-mir-6847, hsa-mir-4766, hsa-mir-601, hsa-mir-940, hsa-mir-193a, hsa-mir-6728, hsa-mir-7856, hsa-mir-3146, hsa-mir-1908, hsa-mir-5690, hsa-mir-6770-1, hsa-mir-4786, hsa-mir-637, hsa-mir-548a-3, hsa-mir-3163, hsa-mir-6844, hsa-mir-548k,
hsa-mir-6807, hsa-mir-3654, hsa-mir-185, hsa-mir-5088, hsa-mir-4315-2, hsa-mir-4511, hsa-mir-4653, hsa-mir-3611, hsa-mir-449c, hsa-mir-1302-4, hsa-mir-106b, hsa-mir-3680-1, hsa-mir-4663, hsa-mir-6767, hsa-mir-6855, hsa-mir-4647, hsa-mir-103a-1, hsa-mir-548s, hsa-mir-210, hsa-mir-365b, hsa-mir-92b, hsa-mir-4672, hsa-mir-5089, hsa-mir-6778, hsa-mir-4315-1,
hsa-mir-6832, hsa-mir-6820, hsa-mir-25, hsa-mir-593, hsa-mir-6859-1, hsa-mir-6506, hsa-mir-2467, hsa-mir-6810, hsa-mir-4685, hsa-mir-590, hsa-mir-6806, hsa-mir-3153, hsa-mir-4448, hsa-mir-4479, hsa-mir-1322, hsa-mir-647, hsa-mir-3181, hsa-mir-93, hsa-mir-641, hsa-mir-939, hsa-mir-6769a, hsa-mir-4749, hsa-mir-1306, hsa-mir-4738, hsa-mir-6868,
hsa-mir-671, hsa-mir-636, hsa-mir-4470, hsa-mir-6800, hsa-mir-544b, hsa-mir-3651, hsa-mir-1255a, hsa-mir-6840, hsa-mir-8072, hsa-mir-1276, hsa-mir-589, hsa-mir-4782, hsa-mir-484, hsa-mir-6516, hsa-mir-30c-2, hsa-mir-4781, hsa-mir-4748, hsa-mir-6776, hsa-mir-1293, hsa-let-7a-1, hsa-mir-5009, hsa-mir-4658, hsa-mir-3917, hsa-mir-591, hsa-mir-6729,
hsa-mir-635, hsa-mir-5001, hsa-mir-4438, hsa-mir-877, hsa-mir-6779, hsa-mir-555, hsa-mir-548aw, hsa-mir-6816, hsa-mir-6743, hsa-mir-6837, hsa-mir-6874, hsa-mir-4676, hsa-mir-1913, hsa-mir-6070, hsa-mir-6125, hsa-mir-186, hsa-mir-7114, hsa-mir-3199-2, hsa-mir-1273f, hsa-mir-7161, hsa-mir-941-5, hsa-mir-95, hsa-mir-3939, hsa-mir-6845, hsa-mir-4688,
hsa-mir-6780a, hsa-mir-6853, hsa-mir-2355, hsa-mir-6783, hsa-mir-4525, hsa-mir-4449, hsa-mir-5697, hsa-mir-4639, hsa-mir-3127, hsa-mir-4434, hsa-mir-6512, hsa-mir-4779, hsa-mir-1914, hsa-mir-6511b-2, hsa-mir-3158-1, hsa-mir-937, hsa-mir-3162, hsa-mir-658, hsa-mir-3165, hsa-mir-4725, hsa-mir-558, hsa-mir-4274, hsa-mir-6799, hsa-mir-6850, hsa-mir-5585,
hsa-mir-3652, hsa-mir-3940, hsa-mir-1180, hsa-mir-4452, hsa-mir-579, hsa-mir-8055, hsa-mir-1278, hsa-mir-6818, hsa-mir-33a, hsa-mir-4659a, hsa-mir-8077, hsa-mir-30d, hsa-mir-941-2, hsa-mir-598, hsa-mir-4721, hsa-mir-2909, hsa-mir-3944, hsa-mir-762, hsa-mir-3620, hsa-mir-3909, hsa-mir-1539, hsa-mir-140, hsa-mir-5091, hsa-mir-583, hsa-mir-609,
hsa-mir-5581, hsa-mir-3942, hsa-mir-1236, hsa-mir-4485, hsa-mir-5582, hsa-mir-4534, hsa-mir-597, hsa-mir-3677, hsa-mir-4668, hsa-mir-2110, hsa-mir-7-3, hsa-mir-6515, hsa-mir-4444-1, hsa-mir-3179-1, hsa-mir-6862-2, hsa-let-7d, hsa-mir-3615, hsa-mir-3922, hsa-mir-4512, hsa-mir-6877, hsa-mir-4461, hsa-mir-4741, hsa-mir-6727, hsa-mir-6852, hsa-mir-1253,
hsa-mir-1244-1, hsa-mir-153-2, hsa-mir-4777, hsa-mir-4515, hsa-mir-644a, hsa-mir-3662, hsa-mir-1343, hsa-mir-4727, hsa-mir-4523, hsa-mir-3176, hsa-mir-6856, hsa-mir-6735, hsa-mir-4467, hsa-mir-4657, hsa-mir-6848, hsa-mir-619, hsa-mir-4775, hsa-mir-30e, hsa-mir-4440, hsa-mir-6766, hsa-mir-320a, hsa-mir-6758, hsa-mir-6781, hsa-mir-1469, hsa-mir-7-1,
hsa-mir-600, hsa-mir-664a, hsa-mir-499a, hsa-mir-4729, hsa-mir-6817, hsa-mir-22, hsa-mir-4651, hsa-mir-4730, hsa-mir-1273d, hsa-mir-7150, hsa-mir-4800, hsa-mir-4263, hsa-mir-1825, hsa-mir-8066, hsa-mir-32, hsa-mir-6869, hsa-mir-6833, hsa-mir-6862-1, hsa-mir-4707, hsa-mir-548c, hsa-mir-3653, hsa-mir-6878, hsa-mir-5095, hsa-mir-6802, hsa-let-7f-1,
hsa-mir-4326, hsa-mir-101-2, hsa-mir-3137, hsa-mir-5587, hsa-mir-5682, hsa-mir-103a-2, hsa-mir-6786, hsa-mir-4744, hsa-mir-1909, hsa-mir-571, hsa-mir-4498, hsa-mir-4764, hsa-mir-4798, hsa-mir-6879, hsa-mir-449a, hsa-mir-5588, hsa-mir-4441, hsa-mir-320e, hsa-mir-941-4, hsa-mir-6768, hsa-mir-1178, hsa-mir-4517, hsa-mir-548o-2, hsa-mir-562, hsa-mir-2278,
hsa-mir-449b, hsa-mir-7705, hsa-mir-128-1, hsa-mir-5010, hsa-mir-5000, hsa-mir-638, hsa-mir-6831, hsa-mir-3164, hsa-mir-6513, hsa-mir-1273g, hsa-mir-5090, hsa-mir-6084, hsa-let-7i, hsa-mir-4292, hsa-mir-6812, hsa-mir-3657, hsa-mir-6803, hsa-mir-941-1, hsa-mir-30a, hsa-mir-1292, hsa-mir-548h-3, hsa-mir-3177, hsa-mir-6734, hsa-mir-6797, hsa-mir-6509,
hsa-mir-6889, hsa-mir-4774, hsa-mir-548al, hsa-mir-8086, hsa-mir-6859-3, hsa-mir-3912, hsa-mir-6511a-1, hsa-mir-6801, hsa-mir-4644, hsa-mir-7851, hsa-mir-5094, hsa-mir-6866, hsa-mir-6511b-1, hsa-mir-6849, hsa-mir-6793, hsa-mir-6882, hsa-mir-941-3, hsa-mir-6770-3, hsa-mir-4655, hsa-mir-550a-2, hsa-mir-6759, hsa-mir-6824, hsa-mir-3157, hsa-mir-324, hsa-mir-6836,
hsa-mir-30c-1, hsa-mir-3115, hsa-mir-6819, hsa-mir-3179-4, hsa-mir-4504, hsa-mir-3616, hsa-mir-4723, hsa-mir-7109, hsa-mir-548at, hsa-mir-6514, hsa-mir-6741, hsa-mir-4771-2, hsa-mir-148a, hsa-mir-3132, hsa-mir-5687, hsa-mir-3150a, hsa-mir-3618, hsa-mir-632, hsa-mir-3138, hsa-mir-1302-11, hsa-mir-550a-1, hsa-mir-1285-1, hsa-mir-6838, hsa-mir-595

Transcription factor: EHMT2 (euchromatic histone lysine methyltransferase 2)
